Set: organelle lumen
Species: Homo sapiens
Database: Harmonizome dataset GO Cellular Component Annotations 2015
Description: The internal volume enclosed by the membranes of a particular organelle; includes the volume enclosed by a single organelle membrane, e.g. endoplasmic reticulum lumen, or the volume enclosed by the innermost of the two lipid bilayers of an organelle envelope, e.g. nuclear lumen. (Gene Ontology, GO_0043233)
Link: http://amigo.geneontology.org/amigo/term/GO:0043233
Set type: cellular component

Genes (656):
A2M, AADAT, AASS, ABAT, ABCD3, ACAA1, ACAD8, ACADL, ACADM, ACADS, ACADSB, ACADVL, ACAT1, ACO2, ACOT8, ACOX1, ACOX2, ACOX3, ACP2, ACSM1, ACSM2A, ACSM2B, ACSM3, ACSM4, ACSM5,
ACSS1, ACTN1, ACTN2, ACTN4, ADA, ADAMTS13, ADAMTS5, ADAMTS7, ADAMTSL1, ADAMTSL4, ADHFE1, ADPRS, AGPS, AGRN, AGRP, AGXT, AGXT2, AK3, ALAS1, ALAS2, ALB, ALDH1B1, ALDH2, ALDH4A1, ALDH5A1,
ALDH6A1, ALDH7A1, ALDOA, ALKBH7, AMACR, APOA1, APOA2, APOB, APOE, APP, ARG2, ARSA, ARSB, ARSD, ARSF, ARSG, ARSH, ARSI, ARSJ, ARSK, ARSL, ASAH1, ATG4D, ATP5F1A, ATP5F1B,
ATP5F1C, ATP5F1D, ATP5F1E, ATP5PB, ATXN3, ATXN3L, AUH, B2M, BAAT, BCAN, BCAT2, BCHE, BCKDHA, BCKDHB, BCL2L1, BCO2, BDH1, BGN, BLOC1S1, BLZF1, BTD, C1QBP, CA5A, CA5B, CALR,
CALR3, CALU, CANX, CARS2, CASQ1, CASQ2, CAT, CBLIF, CBR4, CCAR2, CD1E, CD4, CD63, CD74, CERCAM, CES1, CES2, CES3, CFD, CFP, CHPF, CLN6, CLPP, CLPX, CLU,
CNPY3, COASY, COL10A1, COL11A1, COL11A2, COL12A1, COL13A1, COL14A1, COL15A1, COL16A1, COL17A1, COL18A1, COL19A1, COL1A1, COL1A2, COL20A1, COL21A1, COL22A1, COL23A1, COL24A1, COL25A1, COL26A1, COL27A1, COL28A1, COL2A1,
COL3A1, COL4A1, COL4A2, COL4A3, COL4A4, COL4A5, COL4A6, COL5A1, COL5A2, COL5A3, COL6A1, COL6A2, COL6A3, COL7A1, COL8A1, COL8A2, COL9A1, COL9A2, COL9A3, COLGALT1, COLGALT2, COQ3, CPS1, CRAT, CROT,
CRTAP, CS, CSPG4, CSPG5, CTSA, CTSB, CTSD, CTSF, CTSK, CTSL, CTSS, CTSV, CUBN, CYP11A1, CYP27A1, CYP2W1, D2HGDH, DAO, DAPK2, DARS2, DBH, DBT, DCN, DECR1, DEFA3,
DEFA4, DEFA5, DEFA6, DEFB1, DGUOK, DHFR2, DHRS2, DLAT, DLD, DLST, DMGDH, DNAJA3, DNAJB11, DNAJB9, DNAJC10, DNAJC3, DTYMK, DUSP21, EARS2, ECHS1, ECI1, ECI2, EDEM2, EDEM3, EDN1,
EGF, EGFR, EOGT, ERAL1, ERAP1, ERAP2, ERBB4, ERLEC1, ERO1A, ERP27, ERP29, ERP44, ETFA, ETFB, ETFBKMT, ETFDH, ETHE1, F10, F13A1, F2, F5, F7, F8, F9, FABP1,
FAR1, FAR2, FARS2, FASLG, FDX1, FDX2, FDXR, FECH, FGA, FGB, FGG, FH, FKBP10, FKBP14, FKBP7, FLAD1, FLT3, FMO1, FMOD, FN1, FOXRED2, FPGS, FURIN, FXN, GADD45GIP1,
GALC, GALNS, GANAB, GARS1, GAS6, GBA1, GBF1, GC, GCDH, GCG, GFM1, GFM2, GHRL, GIP, GLA, GLB1, GLS, GLS2, GLUD1, GLYAT, GM2A, GNPAT, GNS, GOLIM4, GOT2,
GPC1, GPC2, GPC3, GPC4, GPC5, GPC6, GPT2, GPX1, GPX7, GPX8, GRHPR, GRPEL1, GRPEL2, GSR, GSTK1, GUF1, GUSB, H6PD, HACL1, HADH, HAGH, HAO1, HARS2, HBB, HEXA,
HEXB, HGF, HIBADH, HIBCH, HMGCL, HMGCS2, HP, HPSE, HPX, HRC, HRG, HS3ST1, HSD17B10, HSD17B4, HSD17B8, HSP90AA1, HSP90B1, HSPA1L, HSPA5, HSPD1, HSPE1, HSPG2, HSPH1, HYAL1, HYOU1,
IARS2, IBA57, IDE, IDH1, IDH2, IDH3A, IDH3B, IDH3G, IDS, IDUA, IFI30, IGF1, IGF2, INS, ISCU, IVD, JAK2, KARS1, KERA, KNG1, LARS2, LEFTY2, LGMN, LNPEP, LONP1,
LONP2, LRPAP1, LRRK2, LTF, LUM, LYRM4, LYRM7, MALSU1, MARS2, MBTPS1, MCCC1, MCCC2, MCEE, MCL1, MDH2, ME2, ME3, MINPP1, MIPEP, MLIP, MLYCD, MMAA, MMAB, MMP11, MMP14,
MMP16, MMRN1, MMUT, MRPL58, MRRF, MTERF1, MTERF2, MTG1, MTG2, MTRF1L, MTTP, MUC1, MUC13, MUC15, MUC16, MUC17, MUC2, MUC20, MUC21, MUC4, MUC5B, MUC6, MUC7, MUCL1, MYDGF,
MZB1, NAGLU, NAGS, NARF, NARS2, NCAN, NDUFA10, NDUFA9, NDUFAB1, NEU1, NEU4, NFS1, NGF, NR3C1, NT5M, NTF4, NUDT1, NUDT9, OAT, OGDH, OGDHL, OGN, OMD, OS9, OTC,
OXCT1, P3H1, P3H2, P3H3, P4HA1, P4HA2, P4HA3, P4HB, PABPC5, PACS2, PAM16, PAOX, PARG, PARK7, PARS2, PC, PCCA, PCCB, PCK2, PCSK1, PCSK2, PCSK5, PCSK6, PDE12, PDE2A,
PDGFA, PDGFB, PDGFC, PDGFD, PDGFRB, PDHA1, PDHA2, PDHB, PDHX, PDIA2, PDIA3, PDIA4, PDIA5, PDIA6, PDK1, PDK2, PDK3, PDK4, PDP1, PDP2, PDPR, PDSS1, PDSS2, PEX7, PF4,
PHYH, PIN4, PITRM1, PLAUR, PLBD2, PLG, PMPCA, PMPCB, POGLUT1, POGLUT2, POGLUT3, POLG2, POLRMT, POMC, PPA2, PPBP, PPIB, PPIF, PPIL2, PPM1K, PRDX1, PRDX3, PRDX5, PRELP, PRF1,
PRIMPOL, PRKCSH, PRLR, PROC, PRODH, PROS1, PROZ, PSAP, PTCD1, PTPRN2, PYCR1, QARS, RAB32, RAB33B, RAB38, RAD51, RARS2, RCN1, RCN2, RCN3, RDH5, RESP18, REXO2, RNASET2, SAA1,
SARDH, SARS2, SCARB2, SCG3, SCGB3A2, SCP2, SDC1, SDC2, SDC3, SDC4, SDF2L1, SDF4, SDHAF1, SDHAF2, SDHAF3, SDHAF4, SELENOF, SERPINA1, SERPINE1, SERPINF2, SERPING1, SERPINH1, SGSH, SHC1, SHH,
SHMT2, SIL1, SIRT3, SIRT4, SIRT5, SLC27A2, SMPD1, SOD1, SOD2, SOD3, SPARC, SPON1, SRGN, SRL, SSBP1, STS, SUCLA2, SUCLG1, SUCLG2, SUMF1, SUMF2, SUOX, SUPV3L1, SYNE2, TARS2,
TCN2, TDRD7, TEFM, TF, TFAM, TFB1M, TFB2M, TGFB1, TGFB2, TGFB3, THBS1, THEM5, TIMM44, TIMP1, TK2, TMEM43, TMLHE, TMSB4X, TOR1A, TOR1B, TOR2A, TOR3A, TP53, TPP1, TRAP1,
TRDN, TRMT5, TST, TWNK, TXN2, TXNDC12, TXNDC16, TXNDC5, TXNRD2, TYMS, UGGT1, UGGT2, UQCC2, VCAN, VEGFA, VEGFB, VEGFC, VEGFD, VWF, WARS2, WNT1, WNT3, WNT3A, WNT4, WNT5A,
WNT5B, WNT6, WNT7A, WNT7B, YARS2, ZG16
